Gene list: H3K4me3_Duodenum Mucosa (part 1 of 2)
Species: Homo sapiens
Database: Harmonizome dataset Roadmap Epigenomics Histone Modification Site Profiles
Set type: histone modification site profile
Association: gene-histone modification site profile associations by modification of histone near gene in cell or tissue
Measurement: histone DNA-binding by ChIP-seq

Genes (5535):
AP1S2, B9D2, HDHD3, HTT, LOC257396, TMEM154, MRPL3, GBGT1, NFXL1, ACAD10, DONSON, INMT, LOC100505658, ETF1, ZNF285, PCDHB5, SPAG5, SLC6A7, LSR, TCEAL9, EXO5, GARS1, VAV2, SFI1, RPL23AP7,
PNKP, DNMT3A, LINC02872, KCND1, MORN2, DTX1, NDUFA1, SPECC1, GBA1LP, ATP5MC2, MT1E, MIR375, PRPS2, SMC5, LYRM7, COPG2, TRAPPC1, TCEANC2, NDUFB9, IFT88, RBP7, ERCC8, PGS1, NKAIN3, TPTEP1,
CHTF18, NEK10, SAFB2, AZIN1, CSF2RA, TMEM196, SNRNP40, SLC36A4, GRIN2D, TFCP2L1, ST7, NEK3, VWDE, GPRC5B, NME4, ITIH5, CEP152, MRPL49, UBE3B, APEX2, TLL2, ZIK1, ZFYVE1, TAF1A, PRKAA2,
PRKAG1, ZNF230, DPP9, RITA1, RNF207, RGPD5, KCNT2, NEU1, IFT54, RUNDC3B, MRPS9, TDP1, FAM227B, AK1, AKR1E2, NMNAT1, RPIA, SFXN4, TYRO3, EIF2S1, C14orf119, CHMP1B, EXOC3-AS1, CKAP2L, HMGN4,
TMEM273, CNIH3, H2BC8, RAB39A, ZNF653, MN1, PSMG1, ZSWIM3, ABLIM2, DCP2, FADS3, MNS1, ARHGAP33, TTC33, NXT1, SYP, SMIM8, MT1G, USP2, SELENOF, PLCE1, COPS6, IDH3G, KCNIP1, CNR1,
LOXL1, ESAM, SCARNA16, ZNF623, DUSP14, LINC00426, POFUT2, SYT6, DEPDC1B, REXO4, KLF15, IRGQ, ZNF418, RNFT2, BOLA3, SLC25A29, TGIF1, EXPH5, STAC, AZGP1, WARS2, CEP55, ETNK2, SLC10A7, CCDC43,
GRM8, DHX35, BATF3, LINC00482, ZBTB8B, WDR36, ALOX15P1, DMC1, B3GALNT2, TMSB15B, DPH3, PARP16, ACTR6, TXNDC17, IFITM1, GSS, DET1, INO80E, TMEM209, TUT4, RRN3P3, CYP2U1, ME2, CLP1, SLC25A34,
MRPL55, HAPLN3, WDSUB1, RAET1E, FTCDNL1, CABIN1, KCNQ1, SEC22A, THBS4, ACVR1, MFSD11, USP34, BLTP2, INMT-MINDY4, TYROBP, NUCB2, CHCHD6, SLC2A4, NKRF, TBC1D32, MBOAT2, FAM86FP, PLD5, ARID4B, MPC1,
ROCK1P1, MAP3K12, MPST, MST1P2, ANAPC2, LOC389765, NGF, NOL12, RGS22, SCNM1, TENT5B, SLC25A32, CIBAR1, SIRPB1, PIH1D1, TRIP6, SVBP, SEMA3A, PARVA, NDUFAF5, SMIM29, UBE2E2, CACNA1A, LAMC2, BCL2L10,
DLG1, RUFY4, FZD9, CALR3, CUL7, HCG11, SZT2, PIGA, JUNB, SFR1, PNPO, DCDC2B, SRPX, TM9SF1, ENY2, TMEM80, ZNF425, CFAP144, USP49, METTL25, BANF1, CHRDL1, PHC1, SGIP1, ZNF479,
LYSMD1, WNT7A, TPGS2, MRPL37, REEP4, LMF2, C11ORF48, SUPV3L1, ZNF165, TF, LOC646999, ALDH5A1, SP2, SH2D5, CLUHP3, AMN1, DNAH12, PCLO, CACNB4, TMEM229B, SSX2IP, AIMP1, DACT2, RALBP1, OTUD6B,
SMIM43, LEKR1, SPMIP5, AGAP11, NUDT22, B3GALNT1, ABCC1, CCDC15, NIPAL3, AARD, TMEM177, SNORD108, ROMO1, TMX2, C17orf75, GPR27, MIR4453, R3HCC1L, STAG3L4, PHF11, MTHFD2L, NOL11, APIP, STAU2, LOC100130451,
B3GALT5-AS1, SCD5, PARP2, TROAP, CCDC185, HUS1, ZNF565, CCKBR, TNFRSF10A-DT, ELAC1, CCDC24, CTXN1, ALG3, BMP2, KBTBD2, ZNF26, ZNF250, SYT15, MIR34C, UBTD2, SARM1, ANKEF1, PFKFB2, SBK1, PPP1R14B,
PHF1, LOC100287042, KANK3, CCDC74B, CDH13, RUSC2, ABRAXAS1, CABCOCO1, RSPRY1, SYBU, PLIN5, CREBRF, CENPN, CBX1, TSR3, MMAA, SPAST, TCF12, DLG5, ASB1, MSH3, NPHP3, GINS3, NRGN, SPNS3,
WASHC3, CDK19, ADAMTS3, DMAC2L, SPC24, BTBD6, MIR199B, BANK1, LRSAM1, RAI14, TM4SF5, POLR1E, CHFR, EMILIN3, RRN3P2, GATB, NPHP3-AS1, YY1AP1, PRR29, DOLPP1, MISO1, NDRG3, C6orf118, PLEKHM1P1, HAR1B,
DAGLB, NFATC4, PXT1, MIR3684, ERVFRD-1, EXOSC9, TRIM41, WDR74, CENPQ, GNG10, KIF20B, HES1, SUGT1P1, TESMIN, PXDN, TMEM240, FAM156A, CCDC83, OSBPL6, PPP2R5C, RFC4, TLE6, RAB1B, UFL1, KLHL33,
TMEM52, RHBDL2, ANKRD36B, MPHOSPH8, ST3GAL5, TLE2, TIMM17B, CARMIL1, CYP4A11, MCM10, POLR2D, PEX11G, PRSS35, ERLN, YAE1, MIR192, COMMD2, LYRM9, ZNF385B, MIF, CHMP1A, SORD, NCS1, LARP6, ZBTB39,
ANAPC1, MIR4783, SEH1L, IRAK2, ZNF585A, ANKRD26, GPS1, PYCR1, MGST2, NPAT, TMEM82, PDCL3, HDAC1, IMPA1, MED8, PEBP1, MIR933, PRCP, SRSF2, RBP5, PSMD7, TMEM250, OXGR1, TRANK1, F13B,
NFRKB, KPTN, NUDT17, FGF22, ZNF415, GPR82, COX10, PKIA, RELL2, IFT22, VWA1, HLX, XPOT, GMPPB, BCL2L14, COG8, RAD1, SYNE4, TBCD, PAXBP1-AS1, CPD, TPPP, SCRN3, GNAS-AS1, UBE2S,
CCNB2, GTSE1, IQCH, JMJD4, CACNA2D4, ELP5, SEC61G, ZXDB, ANKS3, OTUD4, ADD2, EEF1E1-BLOC1S5, PUS3, CD80, ZNF264, MIR3180-5, RNU11, WNT9A, CCT6B, ANK2, GPR37, NRCAM, AKAP11, FANCB, SETD5,
CPEB1, CCNA1, C5orf52, VAMP2, APMAP, NR1H3, FLT1, AHI1, PPP1R7, FBXL21P, SLC7A2, CEACAM21, ARMC3, KIF9, KPNA5, PGAM2, SNORD115-27, GPX1, HECTD4, STARD10, CLIP3, SLC9A6, PPWD1, GUCY2D, TUBD1,
AKT1S1, WNK3, DGCR6L, NKAPL, TMPPE, PLK1, TFIP11, NDUFA13, NUDT18, GTF3C6, ZNF788P, PCCB, TMEM203, SLC2A12, SLAMF8, ADAM23, CBFA2T3, LOC100270746, MIR4497, RAB3B, LINC00511, HEYL, SHC2, CCDC170, EOLA1,
LOC145783, PIMREG, DPP3, FHL2, PINK1, MIR194-1, MAP6D1, ANKRD42, ACLY, AVEN, ALOX12, RDH16, LVRN, C3orf38, CCDC169-SOHLH2, ORC1, ESYT3, CRAT, SIRT5, DDX50, EEF1AKMT1, SEPTIN10, SSBP2, CDK2AP1, KIAA0513,
PSME4, PRICKLE1, GSTP1, DLGAP1, ACOXL, CWF19L2, CCZ1B, REEP3, APH1B, C16orf46, ZBTB44, CMAHP, KLRG2, CCDC89, CARD19, TOB2P1, ARHGAP1, MYO9A, ARL5A, RHEX, NME1-NME2, TBCCD1, SMIM10L2A, ADPRM, DGCR5,
BTF3L4, NUP107, SLAIN2, INTS4, OSBPL8, ZMYM5, LOC728024, CLGN, VTI1A, RUFY2, PLXNB1, DTD1, DYNC2I2, IFT70B, RARG, MIR4781, NUP88, HDHD2, VKORC1, ANKMY2, ADAM11, ZNF239, GFM2, SRPRA, PAF1,
CNTLN, FRA10AC1, NME9, SNORD61, MRPL39, DCDC1, EIF6, MAPK8IP1, PLEKHG3, DNAAF3, INIP, LNX2, TIAM1, VCPKMT, HSPA4, SLC11A2, LY75-CD302, PLA2G4C, KRABD4, CEP19, ORC4, CHAD, LMAN2L, LMNTD2, TMPRSS12,
ANKRD6, PIGF, GLRB, ATP8A2, CCDC160, FBXO16, ENSA, TMEM61, ST8SIA6, SPOUT1, HSPA6, CAMK2N2, GPR137C, ZNF714, LOC643770, TSHZ1, EEF1AKMT2, MCMDC2, BRAP, LOC100129518, ERMN, NAB2, TYW3, CENPO, CEP135,
C12orf56, DCTPP1, ATP6AP1, STX4, SEPTIN7P2, LRFN2, CENPB, TTC27, ABHD6, LGALSL, TSSK3, DHODH, KANK4, SOSTDC1, GSK3A, INPP5J, HLA-L, SLC19A2, SLC35E1, FLJ36000, EGR3, DCHS2, ZNF579, DENR, RPF1,
TAFA4, TSG101, FAM114A2, SNORD28, ULBP1, R3HDM1, MICU1, THAP7-AS1, ZNF799, MLLT3, FAHD2A, KLHL22, EDC4, ZNF490, LYRM1, GEMIN8, RAVER1, EBPL, NHP2, PRPF38A, ZSCAN16, MUL1, CNTN4, ANKS1A, ICA1L,
PLXNA4, CYB5R2, CARMIL2, ZNF576, VMA21, GPR137B, NEK9, MUC17, LIPT2, CFAP45, PPP1R14C, ALDH1L1, LOC100288974, ALX4, ZNF432, ARMC6, SMARCAL1, TMEM252, ARK2C, APBB2, NCBP2, MCIDAS, CNKSR2, DRD1, EREG,
SSH2, UBXN7, KCTD9, PRKACB, RECQL, ESPN, ETV7, SMC6, DPCD, GNAL, ADAM32, STAP1, NPRL2, SULT1A2, H2BC5, FLJ36777, LRRC4, CCL20, ZNF497, CRPPA, NOA1, TNRC6B, SPAG17, TTLL7, EEF2,
AIDA, ENHO, PAAF1, MIR4708, PTRHD1, HLA-DQA1, LRFN5, TMEM234, H4C3, CCDC181, USF3, SLC12A9, DYNLT2, EIF2B1, IBTK, HMGN2, ARL1, EFHD1, NKAPD1, ISG20, MIR4707, TAF3, JPT2, NDC80, LDAH,
LINC02694, LACC1, DELE1, ROBO2, SPACA9, DAW1, WDR19, UCKL1-AS1, SAMD4B, BOC, CDC14B, LARS2, ZNF333, OIP5-AS1, FOXM1, KIF15, TTC28, TIMM10, FPGT, TSPAN8, ADAMTS6, CIBAR1-DT, CFAP418, ZFPM2, ZBBX,
ZCRB1, AFG2A, CEP76, ZNF597, RNF32-DT, EIF5, EID1, GDF7, UGT1A5, ARFIP2, DNAL4, SNED1, ULBP2, CEP68, ZBTB16, GFI1B, COMMD10, VPS45, ANKRD20A5P, CD99L2, ZMYND10, CIMAP1C, ZMYND12, DNAJC28, PCDHB14,
NR3C2, TRIM23, C10orf67, GPR21, METTL6, LRRIQ3, GTF2B, TP53, RBM34, SLC16A12, TRIM45, ALKAL1, EARS2, NFKBIZ, PNPLA4, MBTPS1, ALKBH4, QPCTL, CYTH1, DIP2C, LOC642852, POMZP3, PSMD2, MOGAT3, ANKDD1A,
PTGR1, NGDN, LOC339529, ADAMTS7, FHIP1A, FKTN, DCHS1, MRNIP, CFAP119, TRIM2, TBCC, SGK2, HFM1, SCAMP1, KIF6, CDYL2, BCKDK, CCDC184, KCTD13, PAQR5, POLE4, NFE2, GAPT, LOC100507600, PEMT,
N4BP2, XK, CTNS, BST2, BHMT, ARMC1, ARHGAP5, ABHD1, TMEM161B, RAD54B, ANKRD33, NFYA, ATP8B5P, PRDM5, HDIP1, EEF1AKMT3, ZNF81, TACR3, ZNF83, PGLS, AADAT, POLR2I, PRKCE, AGO2, ZNF214,
WDR38, IGFBPL1, DYSF, PCSK1, PRR18, CAMK1D, NOL10, IGF2BP1, PRMT7, AGPAT4, ZMPSTE24, SEPSECS, EIF4EBP3, TTPA, GRPEL1, NICN1, LRRC57, PTENP1, RRAGC, LOC100132356, ROR2, SCAI, RHEBL1, MINAR1, SETDB2,
PBX3, ARMC10, KLHL5, PRIM2, PBRM1, FOXO4, FAM90A1, MRPS14, PHOSPHO2, LRRC71, TPD52L2, STPG2, GRWD1, IL17D, AK9, TSPAN2, TBK1, FBXO41, TCF24, ADRA1A, MEF2B, IGSF23, NRG1, TMEM244, ZNF500,
SWSAP1, MDH2, ESD, TYK2, UROS, NOC4L, KGD4, MAP3K13, PTPN13, UBR1, METTL16, PICK1, ATG16L2, C2orf15, SLC2A10, RBM24, TIMELESS, TBCK, CCDC191, GM2A, NOG, MED11, SLC27A1, MVB12A, FAM219A,
DDX49, POLR1H, KIFAP3, PCNX2, DCTN4, GPR161, SLC75A1, VRK2, LGI3, INTS14, LOC728743, SLC33A2, RASA1, RABL2A, COG1, ZDHHC13, ERI3, MSANTD2, ZIC3, MYLK-AS1, NOL7, CELSR3, DGCR8, TBC1D14, IMPDH1,
LIPA, APOOL, RTKN2, UBE2D4, MAK, VTRNA1-2, PPP1R3G, XRCC2, DCAF6, CUTC, PLPPR4, TRAPPC2B, BCAM, MRPS35, TSPAN6, SDK1, SESN1, ZNF322, POMC, SLC22A15, DNAJC27-AS1, ZNF30, EFCAB7, FGF7, RAD23A,
ALKBH6, NIPAL4, SORCS2, AGXT2, INKA2, NDUFV1, ITSN1, ENGASE, BICC1, ZNF620, DDX41, B4GALNT1, FAM241B, MIR4519, MPPE1, TRHDE, CA5B, TMEM120B, CHAMP1, ATXN1, DHH, WWC2, ST6GALNAC1, PURG, MCPH1,
RIMKLB, ZNF404, CFAP300, PFN4, BICD2, MLF2, TMEM128, AK5, ZNF524, WASHC2C, TWNK, PRKRIP1, GLIS3-AS1, UBE2A, TMTC4, SH3KBP1, PKD1, CKAP2, RIC8A, PWWP2B, LCORL, LINC00111, TTC12, SCAND3, GPR162,
DNAH9, GID8, GGT1, ERICH6B, CD72, INTS5, IL12A, DHPS, IGF2BP2-AS1, ATP13A4, LIF, UTP4, PHOSPHO2-KLHL23, TFPT, RAB6B, DAPP1, RGS11, PTPMT1, FAT1, ELAVL2, KBTBD3, SSBP4, RIC3, B3GNT7, CBX6,
DRC1, NIPA1, HSD17B7P2, IRF2, RIPK2, SKA2, MCTS2, PGM5, NXN, LOC285074, BEX2, ERCC1, LMTK3, KCTD10, MRPL36, PDHA1, DFFB, TLCD3A, OXSM, ACVR1C, CCDC163, LAMA5, MACC1, BBIP1, VPS4A,
ZDHHC8, FRMD1, QTRT2, ATG14, TUBB4A, LY75, FREM3, PLPBP, PAPLN, CYB5R5, DNER, C1R, COQ10B, ELOVL3, LYRM4, CH25H, RFT1, ACADL, HDGFL2, ZBED6, HTR1B, RECQL4, MYLK, ZSCAN30, ZNF484,
CLDN12, WBP2NL, TOPBP1, LRRC8A, ADORA2A-AS1, MRPL47, CCAR1, GMPPA, BHLHA15, ATXN1L, ATP5MK, VMAC, ACTR1A, TAF9, BBS2, TSPAN19, SNORD74, ZDHHC23, ASAP3, ATOH7, GCSAM, BRD3OS, ETFA, GTPBP10, VTI1B,
NLRC3, GPT2, ANO7, RPL7, SGTB, SLC23A1, CMTM4, SLAIN1, CECR2, GPR180, ZNF875, CFDP1, DENND2C, LOC100294362, DYNLT2B, MYCBP2, ERICH6, TPGS1, TMEM59, ACOT12, TOX4, MUTYH, SUSD4, RPL7A, ZNF791,
HOXD13, ELP2, HAL, SEMA4F, MCOLN3, BSN, STK32C, FBXO48, TRAPPC2L, L3MBTL1, ALOX15, ZGRF1, CR1L, CCDC110, UBXN1, PWP1, CYB5R1, ACOT11, TTTY14, ENPP1, AFG3L1P, ATAD3B, ASB8, MCCC1, GPN3,
INTS10, RHBDL3, DOC2A, GADL1, LOC730668, RAB4B-EGLN2, ALG8, AHSA1, B3GALT5, CAMKK1, UBN2, DKC1, CCPG1, ARPC4, CCT2, C11orf71, TEKT2, CHRNE, MIR4466, PCBP1, KIAA1549, ABCA17P, RNF32, SIRT2, NIF3L1,
L2HGDH, MLF1, ARHGAP22, SEC14L5, DARS2, SP100, TBX18, CYP39A1, ARHGAP5-AS1, DCAF8, TUBA1B, EEF1E1, THAP2, DHX29, NIM1K, PSMC1, ALG14, PWWP2A, TFPI2, NRG4, ADRA1D, SCN9A, RAD51C, CIPC, TMEM101,
HS3ST3A1, MRPL4, SCG3, CHLSN, RAD51AP2, CEP104, SNORA13, LOC100289561, KCMF1, ZNF141, AGTPBP1, KIF1B, CRYAB, SLC35A1, TSHR, DHRS7B, ERICH5, NOP10, NOP2, ZNF492, DGKI, LOC100288846, REV3L, GTF2H3, EMD,
PIAS3, PSMD10, MEF2A, SNORA18, MANEAL, SUPT6H, SMIM26, MEGF10, TGS1, ACOX2, ZAR1, NUF2, TAOK1, MRGBP, TEAD4, TAF15, SNTA1, APBB3, CTDP1, PSMC3IP, ZPR1, ZNF480, COPE, LOC100506207, RBFOX2,
TARS1, IFT57, LOC100131347, TMEM232, SLFN11, RFX5, FCHSD2, NHLRC4, CCL15, NEGR1, RAB15, TSN, LRRC2, SLC66A3, LOC148413, EIF4ENIF1, NHSL2, ATP5MG, SLC60A1, GYS1, RPS28, AURKA, COMMD3-BMI1, TOP2B, YPEL2,
FAM169BP, ATOSB, RGS7, FTO, CHST6, PARP9, LOC400548, SNX24, FUT2, ARPC1B, ADGRF3, TPRKB, FOXL1, KIF21A, GPAM, PRSS22, GPRIN1, GAS2, CD2BP2, BYSL, RFTN1, GANC, GFPT2, INPP5B, VPS11,
MIR125B1, DISP3, NUP205, TMEM171, NDUFA10, EFNB3, DYM, TOMM40, NDUFAF2, ASB9, DNAAF4-CCPG1, CCDC144BP, LOC100505666, CNN1, DENND11, OXLD1, TRAF6, TRMT13, SEMA5B, ATP6V0A1, HMHB1, KIF14, BSPRY, SOD2, ABCA2,
HMGA2, FOXN2, ARID5B, GOLGA2, SLC25A33, STRADA, HERC5, SCLT1, ACTR10, H3C8, MIR4756, CYFIP1, CNIH4, FKBP8, BOLA3-DT, ATP7B, KIF18B, ZNF878, SLC2A6, AP1M2, NR2C2AP, HR, AMACR, KCNA2, ANKRD53,
NDUFA12, MRPL19, DCAF13, NDUFAF3, RNF103-CHMP3, VPS26C, DEPDC5, SGMS1, KRT18, TBCE, AMPD2, CRYBA2, LOC100130987, COBL, SORL1, CPNE8, ENTPD5, METTL18, ZNF615, TMEM17, HAT1, GOLT1B, SYDE1, ALDH1A2, RANBP10,
MAGI2, SLC35A4, KCTD11, XKR8, MCEE, LOC554206, TMEM45A, LARP7, ZNF462, HMMR, TNKS2, GUSBP1, ATG4A, MASTL, PAN2, ZSCAN20, QSER1, MARCHF2, ZNF528, ADCY1, MAPK4, MCM5, VMA12, KLKB1, LEAP2,
KLHL3, MED16, CYP4B1, SAMD4A, HERC2P2, ZNF385A, QARS, TYW5, JCAD, RFX6, MIR4736, AKAP8, PRR11, TRERF1, DCLK1, CHEK2, PRR14, TECPR2, TRAP1, YARS1, SLC30A7, RUMY2, ANKRD36, MFN1, ZBED5,
MAP7, HIVEP2, PPM1F, ARIH2, PEAR1, SLC26A2, PRDX4, DHRS4L2, RIPK4, GALNT12, BUD31, CCZ1, RPPH1, INO80D, SPATA12, FAHD2B, DCPS, LOC154761, GLB1L3, PKN1, DUSP8, TMEM243, VRK3, SLC71A2, CKAP5,
SETD6, LSP1, AXIN1, CHRAC1, CEP78, CMTM8, PROK2, IGSF9B, CTXN2, LOC150776, PDCD1, ADAM9, MMP16, CC2D1B, PCDH19, ALK, POLR2J4, LOC100287846, CPXM1, TMCO1, TSC2, CCDC134, GABPA, KCNJ5, LOC641367,
NMRK1, MITD1, SLC9A9, MRPS15, PEX1, DEUP1, NLRX1, NKX3-1, TTI2, AMER2, KLB, PIN4, PFKFB4, DENND6B, DENND5A, PHOSPHO1, CDH24, TMED6, SYNJ2, PHF13, MEIS3P1, RWDD3, LHX2, ALG10B, PMS2P5,
WDR6, ATM, LRWD1, ASAP1, ATXN7L2, FZD10, GABPB2, VWA5B2, ZNF763, FAM86B1, RPS21, ABTB1, ERCC6L2-AS1, VGF, TSLIG2, MIR4482, POLA1, PLAU, SPTLC1, ARID4A, SMARCC2, ARV1, ZNF7, ING4, SRY,
PIGU, SHROOM2, RCOR1, COQ5, CACNA2D3, ZNF696, PINX1, TAF13, STX2, MACROD1, KAT2A, BCL2L11, PCOLCE2, TLR5, HPRT1, EIF3G, WDR53, N4BP2L1, H2BC6, PPP1R35, TEFM, UBAP2L, RAET1K, MIR3185, TRPC4,
ZNF513, SLC41A1, SMIM7, DPY30, ITGA2, HS2ST1, ERO1B, SDK2, MZT2A, WDFY4, LSM1, FAM66C, NUDT16L1, ATP5F1A, GJA3, ATP1A3, KCNK3, MIEF1, PLCB2, KLHDC1, CHKB, SLC37A2, ZNF829, TMEM181, LINC00475,
UBXN8, SLC25A23, NEDD1, RCOR3, RRP15, ODAD4, CDK5RAP1, NEK4, FAM47E-STBD1, GEMIN6, MCFD2, DPYD, LOC100507250, OXNAD1, TCAF2, ZNF502, MYO5A, MOGAT1, PRXL2C, GOLGA8B, ZNF664-RFLNA, MIPEP, PAICS, COL24A1, ZNF853,
PCCA, RAP1GAP, SAXO6, TMEM106A, NDUFS5, STK32B, HSBP1L1, EFCAB12, SLC44A1, NGLY1, LRRC46, DMRT2, APLP2, IFT52, FAM53A, DCUN1D1, PRPSAP1, TRIM6-TRIM34, CHCHD5, LAMA3, PSRC1, NXF1, VIPAS39, DPH5, PTPN23,
MIR210, ANKRD13D, HNRNPA1L2, GINM1, PSMA8, TBC1D24, PPP1R42, RELA, METTL2A, SIPA1L3, ZNF24, TSPAN11, C11orf52, THNSL2, ATG9A, HYPK, FRG1BP, PTPRG, PPFIA1, SPINK2, DIDO1, LBX2, POLR1A, LINS1, SRD5A3,
TMEM120A, CUEDC1, DPY19L2P2, SNORD32A, ZC3H15, CETN3, ADAM17, SPEF2, VPS16, KCNN2, KCNJ10, NAXE, LTAP1, FOXA3, H2BC14, THOC1, SNORA24, PRPF3, TBC1D23, PACSIN3, TBC1D16, RPP30, STEAP1, KLHL18, PAOX,
IDE, SKAP2, SNX8, ZNF564, CD99P1, MRPS12, ZNF367, DGKG, FCF1, ACTR3C, PSMD3, EXOC3, TXNDC16, SIX5, FAAP24, IDO1, CANX, ONECUT1, R3HCC1, ARL2BP, RBM11, EDN2, IFTAP, CEP43, UBA5,
SLC4A8, KHSRP, NIPSNAP1, SYT9, C1orf53, MIS18A, TADA3, PLEK2, RAB3C, C18ORF21, HSD3B7, INA, NUDCD2, LOC100499484, CHCHD7, LOC652276, NOVA1, ZNF582, TMX4, MIR3655, DMAP1, ATG2B, DKK2, TUBA8, MCRS1,
CENPU, FCHSD1, NUDT2, PIGB, MEOX2, PRO0611, KCNQ5, LOC644145, FCMR, TBX20, MMP24, CARD14, LDAF1, MOCS3, FAM149B1, TUFM, RNASEH1, COL12A1, SNX14, EBF4, CRTC1, VPS18, TTLL5, TLR10, DPF3,
ZNF438, MIR1204, MT1DP, KIAA1143, KCNS2, LRRC14B, HDAC9, DNAI7, VAC14, SMC1B, CCNG2, LOC441242, LOC100506469, TYMSOS, IDH3B, SPRING1, FGF14-IT1, ZKSCAN8, ZNF808, MED23, BTF3, PEX7, H4C13, C1GALT1C1, WDR3,
IKBKB, SPIN3, MIR4787, OGFOD3, DEFB1, POT1, VAMP7, VASH2, FAM131C, FAM3A, MAPK9, SPEN-AS1, CMSS1, SCARA3, NLRP1, NLN, BIN3, CLHC1, MRM2, EMC3, MTTP, NOXA1, ASAH2, MIR1182, TMSB10,
CYB561A3, C15orf62, C15orf40, TUBGCP5, ISCA2, MOSPD1, OR2L13, SMIM10, ATP6AP2, FANCM, PRDX6, SCG5, BOLA1, LARGE1, GABRB2, DCTD, THOC3, TCEAL8, ISYNA1, GTPBP4, CCNF, INSM2, ISY1, ST6GALNAC4, LOC100288069,
SRSF12, ZNF485, NR2F1, ELOVL2, SLC49A4, GTSE1-DT, KCTD21, MLC1, FHAD1, SCN1B, ME3, SLC16A1, DIRAS2, KIAA1586, CYCS, SNX13, NFS1, NDUFB11, CXCL5, CDCA7L, CYB561D2, ZNF420, RELN, SEMA5A, THAP10,
ADAR, NECAB1, CSNK2A2, RNASE4, PEX3, ZNF677, SLFN12, COMMD9, DUSP3, CRACDL, C1QL1, SCRN2, OBI1, PRKAG2, RBM12B-AS1, NKX6-1, RNF25, DAPL1, DDX60L, PPIC, POLR3K, CFAP70, POP4, PXYLP1, VWA8,
TRIM17, ZNF561, ANKRD31, MED20, MTMR9, DAAM1, KATNB1, ARHGAP11A, METTL1, RPS6KB1, SULT1C2, TMEM42, MED30, FKBP14, VPS37D, WDR45, MROH8, ATP10D, ANG, CARMIL3, ISLR, ERP29, METRN, OSGEPL1, KREMEN1,
EPHX2, ANKRD63, TLK2, E2F8, PRPF18, NDUFAF7, KIF3B, WASHC2A, PSMD4, PHYHIP, LINC00612, ABCC13, AP4E1, RTN1, THAP12, MYOM3, KATNBL1, SNORA71D, UBL7, NUDT1, PHF19, KAT7, CHST13, LOC100132891, SLC35G2,
LOC285626, MPV17, KICS2, DOC2GP, SCNN1B, LRP3, GALNTL6, HCAR1, THRB, LMBR1, SOX5, VTRNA2-1, RHBG, ZNF510, MAN2C1, DNPEP, GTF2H2C_2, LDOC1, APCDD1, SEC16A, TRIOBP, GFRA3, CACNA2D1, RNF180, TXN,
FMC1, SNORD59A, UBLCP1, KANK1, PHKA1, PIR, CAPN10, COQ3, TPR, FMO2, DCAF1, ZNF843, SLC10A5, NAT9, APBA1, TFDP1, CAMKMT, RHOV, TTLL12, CNPY2, ZNF839, MED19, MRPL45P2, SSH3, CENATAC,
DCAF16, RAB2B, NAP1L2, SDHAF4, POM121C, EML5, MIR636, SGSM1, PTK2, TRAPPC13, NDST1, LOC642846, SLC26A6, PDCD2, ZNF613, PRKDC, IDS, PTGS2, THAP7, JAZF1-AS1, MIR212, C12orf60, BOD1L1, RASD2, B4GALNT4,
CCDC175, MTNR1A, PA2G4, SPATA24, LSG1, SUMF1, FHOD3, EMC7, CDK5RAP2, SNORA14B, PRRG4, PAK1IP1, PSMD13, KIF5A, KDM6B, MIR3663, CNTN5, FAM180A, KRABD1, MIR2276, ZSCAN23, CDHR1, MGC2889, FAM221B, CEP63,
UQCRC2, TMEM143, EXOC1, KLHL26, C9orf85, SOX30, KRIT1, ADK, CHRD, PIGX, LPXN, ST7-OT4, FUZ, ZNF45, GOLGB1, CDHR5, BSN-DT, FBLL1, AHCTF1, TUBGCP3, ZNF668, PPM1J, NUDT16, GDAP1, AIF1L,
HELZ, EMSY, B3GNT4, MIR4738, IKZF5, TK1, RXYLT1, UCHL5, B4GALT7, ARHGAP6, RPL39L, CNTROB, CTCF, NUDT5, MIR3621, RASSF5, ZFP36, MYOF, AIM2, DUT, KPNB1, PSMA7, RNU4ATAC, LRRC8E, ATF1,
CASP5, ASF1B, CNTN1, ATP6V1D, UTP25, NCAPH2, ZNF133, PUM3, SNRPE, DNA2, FIZ1, RAB28, IPPK, LOC642236, ACADSB, CCDC28A, ATF5, GRK4, TMEM38B, MCM3AP, ATP6V1C2, KCNG1, RAB3IL1, DPM1, SUCLG2,
ENTREP2, RMND5A, TRMT10B, PAQR3, MIR4469, NR1H4, ATXN2L, ZNF671, NRSN2, RBM38, CREB1, SLC8A1, NELFB, RBM10, MIR3665, ZNF28, MED18, C3orf62, ZNF257, SMYD4, C5orf22, ITGA8, COXFA4L2, PACRGL, MIR4645,
ICAM3, ST3GAL3, PRELID1, RDM1, SOX14, NPM3, CAMTA2, RO60, THSD1P1, CKMT2, CDKL2, CEP112, TRIM37, FAM86DP, SRD5A1, MCF2L2, CTDSPL, NUP133, DGKZ, KIAA0319, SLC1A2, HAUS5, SLC25A14, PRMT9, SLC71A1,
PNO1, PRSS12, APTX, RAB11FIP3, SEPHS2, BRPF3, CILP2, ZNF664, GIT1, GNL3, SLC27A3, DPEP2, LOC648987, HAP1, TBC1D8, PDHX, DNAH3, GPRASP1, TARS2, LINC00471, POLR1D, HMGCLL1, SAP30BP, PMF1-BGLAP, MRPL9,
KIRREL2, KATNAL2, LRRK2, ELOVL4, HIGD2A, MIR4523, H2BC18, MTMR8, GAB2, PCDH12, DLL3, PLBD1, MIR3147, LOC647323, KIAA1958, MAPK11, ENKD1, TAF1C, DUSP15, FDXACB1, HCN3, USF1, TRABD, DCTN6, SNORA44,
LZIC, SLFN5, CORO2B, SIM2, SYTL3, LOC100507373, LOC100630923, NRF1, PSMC4, SELL, DPH2, POC5, TRAF2, GMEB1, FAM81A, NFATC2, ZNF471, LONRF1, KMT5A, GJB6, YIPF2, CEMIP, RBM48, OSBP2, SYT2,
HCG25, NKAIN1, TRIM69, HSDL2, KCTD8, SNAP23, MIR148A, ZFP69, ODF2, STAR, LOC391322, CZIB, LOXL4, MRPL15, ZBTB17, STAT3, HACD1, PCSK7, HK3, KLHL35, TOR2A, CFAP299, LOC100287944, LOC646762, ZNF493,
VPS35L, SNORA50C, CPSF7, NT5C3B, OLIG2, NPHP3-ACAD11, BLOC1S5, ANKRD36BP2, ERCC4, EPB41L4A, DLEU1, CXorf58, CIB2, LOC389705, KLF12, ZMYND15, SCN8A, SNUPN, MEST, COX4I1, SLC26A5, TEAD2, VAT1L, PCDHA10, HOMER3,
PIGK, DENND2B, TNIP3, RBM8A, SDF2, SYN2, TMEM39B, MASP1, TXLNG, NECAP1, ECD, ZNF837, H1-10-AS1, ENTR1, SIRPB2, PFDN1, ZNF781, RNF141, SNORD58B, KCNIP2, SDHAF2, CEP170, PTPRH, SUGT1, NSUN5,
ZNF467, TM9SF2, SLC6A14, ARHGAP11B, STYX, ERC1, RPGR, ANGPTL4, DNAH7, GALNT11, LRCH3, LOC643542, AQR, APOC3, RABIF, PRKACA, PEAK3, MESP2, ZDHHC6, CFAP46, GPSM1, AP3B2, PPIL6, MIR1224, LOC81691,
STIP1, DPY19L2, C12orf75, LRRFIP1, RPAIN, RNF187, DEMA1, CCDC122, LIMCH1, CHCHD1, LRRC37A5P, SLC2A13, DHRS12, UQCC2, TEX22, KY, TTLL3, PEX12, SHPK, DLX4, PDE1C, TICRR, ZNF573, CAAP1, VPS54,
LRRC3, ELMO3, LY86, TFB1M, CERS5, PCDHAC1, SSR4, NDUFAF8, TRPV3, PARD6A, COL4A3, GNRHR2, ABCB7, PTCD3, AP1S3, DSCC1, SSBP3, DYRK3, CPSF4, FAM78B, DDX10, MEGF8, ZC2HC1C, NPAS1, RPUSD1,
CITED1, FLYWCH2, NHLRC1, MRPS2, RPL23AP82, MELTF-AS1, FBH1, ZHX2, EPC2, GPR75, GRB14, CCDC180, SYNGR1, ABT1, FAM89A, CLTCL1, RPS2P32, MAP3K10, PRP4K, SMIM11, HLF, MOSPD2, COL4A5, ATG101, BAIAP2L2,
UBA6, ILF2, NIPSNAP3B, METTL4, PET100, PC, PADI2, ERCC3, BRCC3, ING3, PRPF31, DPH6, ZNF271P, CAPN15, IFT27, EIF4E2, RARS2, TBL1Y, MPHOSPH10, INPP5K, LOC100133091, PRMT2IP, EXOSC3, LRTOMT, WDFY3,
AP4S1, DDX55, AURKAIP1, DTX3, COPZ1, CBFA2T2, CWF19L1, LRRC28, SPIDR, COPS9, ASXL3, FGD3, METTL26, WDR35, SRXN1, DTWD1, FERRY3, SOX2, MIR320A, FAM168A, CMC4, ADCK1, WDR18, CNOT9, PSMA4,
MIR596, FBLN7, GLE1, ZNF702P, TMEM108, SNORD104, STK33, FAM91A1, MST1, BIK, RNFT1, PBK, THAP4, TMEM150A, GZF1, ZNF789, ATP8B2, KIAA1328, AP5S1, TAB2, ZNHIT6, PATJ, TOR4A, HMGXB3, TMEM126B,
COL17A1, IDNK, NEURL1, BLOC1S2, TCTN2, NCK1, MIR423, FGF5, CLN5, S1PR4, BOK-AS1, TMEM44, KLHL12, SON, TECR, NAA60, SCGN, RGS7BP, LOC344967, TIGD5, FAM66B, PKNOX1, TUBB6, ZNF767P, ZNF337,
ACIN1, MEGF6, SEPTIN11, FLT4, SEC61A2, LOC100192426, MAP1LC3C, ELMOD1, TAF10, RNF113A, NR4A3, TUBE1, SLC26A8, DCAF17, NEMP2, LINC03042, GTF2F2, KCNK12, HELZ2, DOCK9, LTBR, NDOR1, TMEM267, PPM1L, MRPS26,
TCFL5, LDHC, SCYL2, PPME1, TBC1D7, GFRA1, NISCH, UROD, CHKB-CPT1B, NRXN2, BLM, TTC39A, C12orf42, C3orf52, PRH1-PRR4, CYP1A1, NUDT6, UCN3, MARCKSL1, ANKRD18DP, CYP4X1, FAM131B, USP43, UBE2R2, HDGFL3,
BDNF-AS, PGAM5, CDADC1, SRP14, RSF1, PGAP2, SNORD65, LRRIQ1, ZNF491, ANKRD29, DEDD, USP31, ASF1A, XPNPEP2, LGALS8-AS1, NKIRAS1, SH3GL2, VAMP4, TACC3, LOC100134868, SH3BGR, CDC26, PPP2R5E, LOC728613, LPAR2,
NANP, DNAJC24, FZD2, WWC2-AS2, KCNS3, CLRN1-AS1, TTC13, LILRB1, RECQL5, PATL1, COL8A2, CCT6A2P, PTPRCAP, LMO3, CHD9, TRIP12, NEUROG2, AMDHD1, CBX2, CIMIP2B, LRRC17, SNORD50A, LGMN, DPAGT1, GTF2H2C,
SETBP1, RNF112, CCDC81, PYGL, CCT6A, RAMAC, TMEM208, ULBP3, METAP1D, RBM41, SLC27A6, EPB41L5, ZPBP, SLIT3, THUMPD2, COX19, SUMO3, LRCH2, KBTBD4, FBXL19-AS1, ZNF658, ALDH4A1, DYNLRB2, TIMCC, ZNF559-ZNF177,
EMC4, GTF2E1, CD300LB, SPNS1, RICTOR, SNCAIP, ERGIC3, MIB1, ZNF786, GCFC2, PLCXD1, RBM42, NATD1, QRSL1, BCKDHA, PTPDC1, DRC2, CR1, MPP3, SNORA6, GNPDA1, KCNJ4, FRRS1, RPA1, BCHE,
HCFC1, MINDY4, SOWAHD, FBXW4, HAX1, ZFC3H1, CEP162, ABHD17B, SRFBP1, MAK16, PHB1, GLOD4, MX2, TAF1D, NUDT11, PACS2, PRKAB2, DUSP4, S1PR5, SLC39A1, ZPBP2, SPATC1, BAX, PDHB, ATF2
